Organism: Homo sapiens
Source: Enrichr library Rummagene kinases
Set type: gene sets mined from supplementary tables of open-access papers
Resource: https://rummagene.com/

Genes (146):
- AAK1 (AP2 associated kinase 1)
- ACP3 (acid phosphatase 3)
- ACSL3 (acyl-CoA synthetase long chain family member 3)
- ACTB (actin beta)
- ACTN1 (actinin alpha 1)
- ACTR2 (actin related protein 2)
- ADCK1 (aarF domain containing kinase 1)
- AEBP2 (AE binding protein 2)
- ALS2 (alsin Rho guanine nucleotide exchange factor ALS2)
- ARVCF (ARVCF delta catenin family member)
- ASH2L (ASH2 like, histone lysine methyltransferase complex subunit)
- ATG4D (autophagy related 4D cysteine peptidase)
- BCAP29 (B cell receptor associated protein 29)
- BCAS3 (BCAS3 microtubule associated cell migration factor)
- BIRC6 (baculoviral IAP repeat containing 6)
- BTRC (beta-transducin repeat containing E3 ubiquitin protein ligase)
- BUB3 (BUB3 mitotic checkpoint protein)
- CAPZA2 (capping actin protein of muscle Z-line subunit alpha 2)
- CAPZB (capping actin protein of muscle Z-line subunit beta)
- CBX3 (chromobox 3)
- CCNC (cyclin C)
- CDC14B (cell division cycle 14B)
- CDC14C (cell division cycle 14C)
- CDK12 (cyclin dependent kinase 12)
- CDS1 (CDP-diacylglycerol synthase 1)
- CDX2 (caudal type homeobox 2)
- CERS6 (ceramide synthase 6)
- CNOT9 (CCR4-NOT transcription complex subunit 9)
- COPS7A (COP9 signalosome subunit 7A)
- CSDE1 (cold shock domain containing E1)
- CYB5R1 (cytochrome b5 reductase 1)
- DDX49 (DEAD-box helicase 49)
- DEDD (death effector domain containing)
- DHDDS (dehydrodolichyl diphosphate synthase subunit)
- DNAJC2 (DnaJ heat shock protein family (Hsp40) member C2)
- DUSP6 (dual specificity phosphatase 6)
- DYNC1LI2 (dynein cytoplasmic 1 light intermediate chain 2)
- EEF1B2 (eukaryotic translation elongation factor 1 beta 2)
- EIF4E2 (eukaryotic translation initiation factor 4E family member 2)
- ELOA (elongin A)
- ENAH (ENAH actin regulator)
- ETF1 (eukaryotic translation termination factor 1)
- FKBP9 (FKBP prolyl isomerase 9)
- G3BP1 (G3BP stress granule assembly factor 1)
- GAB1 (GRB2 associated binding protein 1)
- GABARAPL2 (GABA type A receptor associated protein like 2)
- GATA6 (GATA binding protein 6)
- GATAD2A (GATA zinc finger domain containing 2A)
- GJA1 (gap junction protein alpha 1)
- GMEB1 (glucocorticoid modulatory element binding protein 1)
- GOT2 (glutamic-oxaloacetic transaminase 2)
- H1-2 (H1.2 linker histone, cluster member)
- H1-4 (H1.4 linker histone, cluster member)
- HADHB (hydroxyacyl-CoA dehydrogenase trifunctional multienzyme complex subunit beta)
- HDGF (heparin binding growth factor)
- HIRA (histone cell cycle regulator)
- HMGA2 (high mobility group AT-hook 2)
- HMGB1 (high mobility group box 1)
- IGF2BP1 (insulin like growth factor 2 mRNA binding protein 1)
- IQGAP1 (IQ motif containing GTPase activating protein 1)
- JARID2 (jumonji and AT-rich interaction domain containing 2)
- JTB (jumping translocation breakpoint)
- KLF2 (KLF transcription factor 2)
- KLF9 (KLF transcription factor 9)
- KPNB1 (karyopherin subunit beta 1)
- LACTB2 (lactamase beta 2)
- LATS2 (large tumor suppressor kinase 2)
- LDLR (low density lipoprotein receptor)
- LIG3 (DNA ligase 3)
- LNPEP (leucyl and cystinyl aminopeptidase)
- MAP2K7 (mitogen-activated protein kinase kinase 7)
- MAP3K7 (mitogen-activated protein kinase kinase kinase 7)
- MAP4K4 (mitogen-activated protein kinase kinase kinase kinase 4)
- MREG (melanoregulin)
- MRPL30 (mitochondrial ribosomal protein L30)
- MTF2 (metal response element binding transcription factor 2)
- MYH9 (myosin heavy chain 9)
- NCOA3 (nuclear receptor coactivator 3)
- NEDD4L (NEDD4 like E3 ubiquitin protein ligase)
- NFATC2IP (nuclear factor of activated T cells 2 interacting protein)
- NOLC1 (nucleolar and coiled-body phosphoprotein 1)
- NUFIP2 (nuclear FMR1 interacting protein 2)
- OGA (O-GlcNAcase)
- PAK4 (p21 (RAC1) activated kinase 4)
- PARD3 (par-3 family cell polarity regulator)
- PIP4P1 (phosphatidylinositol-4,5-bisphosphate 4-phosphatase 1)
- PKNOX1 (PBX/knotted 1 homeobox 1)
- PLAA (phospholipase A2 activating protein)
- POLR1H (RNA polymerase I subunit H)
- POU5F1 (POU class 5 homeobox 1)
- POU5F1B (POU class 5 homeobox 1B)
- PPP1CC (protein phosphatase 1 catalytic subunit gamma)
- PPT2 (palmitoyl-protein thioesterase 2)
- PREPL (prolyl endopeptidase like)
- RAB29 (RAB29, member RAS oncogene family)
- RAD23A (RAD23 nucleotide excision repair protein A)
- RARG (retinoic acid receptor gamma)
- RBM14 (RNA binding motif protein 14)
- RBM14-RBM4 (RBM14-RBM4 readthrough)
- RCC2 (regulator of chromosome condensation 2)
- RFX1 (regulatory factor X1)
- RPS24 (ribosomal protein S24)
- RPS6KB1 (ribosomal protein S6 kinase B1)
- SEMA4B (semaphorin 4B)
- SEPHS1 (selenophosphate synthetase 1)
- SET (SET nuclear proto-oncogene)
- SETD5 (SET domain containing 5)
- SETSIP (SET like protein)
- SLC12A2 (solute carrier family 12 member 2)
- SLC7A6 (solute carrier family 7 member 6)
- SMARCAD1 (SNF2 related chromatin remodeling ATPase with DExD box 1)
- SMARCD1 (SWI/SNF related BAF chromatin remodeling complex subunit D1)
- SMG7 (SMG7 nonsense mediated mRNA decay factor)
- SPRED1 (sprouty related EVH1 domain containing 1)
- SPSB4 (splA/ryanodine receptor domain and SOCS box containing 4)
- SS18 (SS18 subunit of BAF chromatin remodeling complex)
- STAG1 (STAG1 cohesin complex component)
- TBX20 (T-box transcription factor 20)
- TCF3 (transcription factor 3)
- TFRC (transferrin receptor)
- THEM4 (thioesterase superfamily member 4)
- TLNRD1 (talin rod domain containing 1)
- TMEM106B (transmembrane protein 106B)
- TNPO2 (transportin 2)
- TP53 (tumor protein p53)
- TPD52 (tumor protein D52)
- TRIB1 (tribbles pseudokinase 1)
- TRIM24 (tripartite motif containing 24)
- TRIM8 (tripartite motif containing 8)
- TRIP12 (thyroid hormone receptor interactor 12)
- TSPAN14 (tetraspanin 14)
- TTC14 (tetratricopeptide repeat domain 14)
- UBE2D3 (ubiquitin conjugating enzyme E2 D3)
- UBE2H (ubiquitin conjugating enzyme E2 H)
- UFM1 (ubiquitin fold modifier 1)
- ULK1 (unc-51 like autophagy activating kinase 1)
- URM1 (ubiquitin related modifier 1)
- USP48 (ubiquitin specific peptidase 48)
- VDAC1 (voltage dependent anion channel 1)
- VPS11 (VPS11 core subunit of CORVET and HOPS complexes)
- VRK1 (VRK serine/threonine kinase 1)
- YWHAG (tyrosine 3-monooxygenase/tryptophan 5-monooxygenase activation protein gamma)
- YWHAZ (tyrosine 3-monooxygenase/tryptophan 5-monooxygenase activation protein zeta)
- ZBTB40 (zinc finger and BTB domain containing 40)
- ZFP91 (ZFP91 zinc finger protein, atypical E3 ubiquitin ligase)
- ZNF106 (zinc finger protein 106)

Gene list: PMC3564263-msb201265-s16.xlsx-S13 Oct4Down Combined2 rmEmpty-BUB1B BUB1B
Study: PMC3564263
